trem2
Homo sapiens, Harmonizome dataset GeneRIF Biological Term Annotations

triggering receptor expressed on myeloid cells 2. This gene encodes a membrane protein that forms a receptor signaling complex with the TYRO protein tyrosine kinase binding protein. The encoded protein functions in immune response and may be involved in chronic inflammation by triggering the production of constitutive inflammatory cytokines. Defects in this gene are a cause of polycystic lipomembranous osteodysplasia with sclerosing leukoencephalopathy (PLOSL). Alternative splicing results in multiple transcript variants encoding different isoforms. [provided by RefSeq, Nov 2012] (NCBI Entrez Gene Database, 54209)

Set type: biological term
Association: gene-biological term associations from literature-supported statements describing functions of genes
Measurement: association by literature curation

Genes (3):
- IL10 (interleukin 10)
- TREM2 (triggering receptor expressed on myeloid cells 2)
- TYROBP (transmembrane immune signaling adaptor TYROBP)
